# fibrillary inclusion

Organism: Homo sapiens
Source: Harmonizome dataset COMPARTMENTS Text-mining Protein Localization Evidence Scores
Set type: cellular component
Association: protein-cellular component associations from automated text-mining of biomedical literature
Measurement: association by text-mining

Cellular inclusion consisting of circular areas filled with fine slender filaments about 10 nanometers in diameter, delimited by a wall of varying complexity (either a single continuous membrane or a tubular network consisting of a fine filamentous material giving the wall a honeycomb appearance). Fibrillary inclusions are found in the cytoplasm of giant cells of Dieters in the lateral vestibular nucleus of the rat; similar structures have been described in the ventral cochlear nucleus, spinal cord, and substantia nigra. (Gene Ontology, GO_0097408)

Genes (13):
- TAGLN3 (transgelin 3)
- DCD (dermcidin)
- APCS (amyloid P component, serum)
- TSPO (translocator protein)
- MYO6 (myosin VI)
- PIK3C2A (phosphatidylinositol-4-phosphate 3-kinase catalytic subunit type 2 alpha)
- MAPT (microtubule associated protein tau)
- FLNA (filamin A)
- CRYAB (crystallin alpha B)
- SDC2 (syndecan 2)
- SNCB (synuclein beta)
- JAK2 (Janus kinase 2)
- PXN (paxillin)
